# GCUCGGU

Organism: Homo sapiens
Source: miEAA, miRBase Seed family mature

microRNAs (1):
- hsa-miR-423-3p
